Gene group: tRNA wybutosine-synthesizing protein domain containing
Species: Homo sapiens
Database: HGNC gene groups
Identifier: HGNC group 3355
Parent terms: subgroup of Methyltransferase families grouped by structure

Members (1):
- TYW3 (tRNA-yW synthesizing protein 3 homolog)
